Organism: Homo sapiens
Source: DSigDB
Evidence: approved drug, PubChem bioassay activity

Targets (13):
- SLC6A2 (solute carrier family 6 member 2): IC50 2.5951 uM
- CYP2C19 (cytochrome P450 family 2 subfamily C member 19): IC50 0.6 uM
- CHRM3 (cholinergic receptor muscarinic 3): Ki 0.0013 uM; Ki 0.00151 uM; IC50 0.00271 uM
- CYP2D6 (cytochrome P450 family 2 subfamily D member 6 (gene/pseudogene))
- CHRM2 (cholinergic receptor muscarinic 2): Ki 0.0081 uM; Ki 0.01175 uM; Ki 0.016 uM; IC50 0.027 uM
- DRD3 (dopamine receptor D3): IC50 0.4288 uM
- CHRM1 (cholinergic receptor muscarinic 1): Ki 0.001 uM; Ki 0.0024 uM; IC50 0.00352 uM
- SLC6A3 (solute carrier family 6 member 3): IC50 0.0855 uM
- CHRM5 (cholinergic receptor muscarinic 5): IC50 0.00322 uM; Ki 0.01413 uM
- SIGMAR1 (sigma receptor chaperone 1): IC50 0.0242 uM
- HTR2B (5-hydroxytryptamine receptor 2B): IC50 0.792 uM
- CHRM4 (cholinergic receptor muscarinic 4): IC50 0.00199 uM; Ki 0.00363 uM
- CYP3A4 (cytochrome P450 family 3 subfamily A member 4)

Compound: oxybutynin
